# RCC-AB

Organism: Homo sapiens
Source: Harmonizome dataset Sanger Dependency Map Cancer Cell Line Proteomics
Set type: cell line
Association: gene-cell line associations by differential expression of genes across cell lines
Measurement: protein expression by mass spectrometry

cell line derived from kidney (Catalogue of Somatic Mutations In Cancer)

Higher abundance (100):
- ALDH1A1 (aldehyde dehydrogenase 1 family member A1)
- ACAT1 (acetyl-CoA acetyltransferase 1)
- POLR3C (RNA polymerase III subunit C)
- IFIT3 (interferon induced protein with tetratricopeptide repeats 3)
- CASP8 (caspase 8)
- TGFB2 (transforming growth factor beta 2)
- LOC105373020 (uncharacterized LOC105373020)
- CCNH (cyclin H)
- AGPAT1 (1-acylglycerol-3-phosphate O-acyltransferase 1)
- NOP53 (NOP53 ribosome biogenesis factor)
- STAT1 (signal transducer and activator of transcription 1)
- IL18R1 (interleukin 18 receptor 1)
- ZNF281 (zinc finger protein 281)
- ANXA4 (annexin A4)
- NAPA (NSF attachment protein alpha)
- FHL2 (four and a half LIM domains 2)
- ISG15 (ISG15 ubiquitin like modifier)
- MPRIP (myosin phosphatase Rho interacting protein)
- PDXK (pyridoxal kinase)
- EIF2AK2 (eukaryotic translation initiation factor 2 alpha kinase 2)
- MAP7D3 (MAP7 domain containing 3)
- STAT2 (signal transducer and activator of transcription 2)
- SF3B4 (splicing factor 3b subunit 4)
- ASCC3 (activating signal cointegrator 1 complex subunit 3)
- PAWR (pro-apoptotic WT1 regulator)
- PPIF (peptidylprolyl isomerase F)
- IGF2R (insulin like growth factor 2 receptor)
- ECI2 (enoyl-CoA delta isomerase 2)
- NCDN (neurochondrin)
- KIN (Kin17 DNA and RNA binding protein)
- AAMDC (adipogenesis associated Mth938 domain containing)
- ECHDC3 (enoyl-CoA hydratase domain containing 3)
- PLD2 (phospholipase D2)
- DVL2 (dishevelled segment polarity protein 2)
- TMEM201 (transmembrane protein 201)
- NMI (N-myc and STAT interactor)
- ERCC4 (ERCC excision repair 4, endonuclease catalytic subunit)
- TAP1 (transporter 1, ATP binding cassette subfamily B member)
- IFI35 (interferon induced protein 35)
- SMYD5 (SMYD family member 5)
- COMMD6 (COMM domain containing 6)
- CEP55 (centrosomal protein 55)
- OAS3 (2'-5'-oligoadenylate synthetase 3)
- CTSC (cathepsin C)
- STK3 (serine/threonine kinase 3)
- MTSS1 (MTSS I-BAR domain containing 1)
- IVNS1ABP (influenza virus NS1A binding protein)
- TRUB1 (TruB pseudouridine synthase family member 1)
- AHDC1 (AT-hook DNA binding motif containing 1)
- CNTRL (centriolin)
- POLR1B (RNA polymerase I subunit B)
- CMPK2 (cytidine/uridine monophosphate kinase 2)
- TRMT5 (tRNA methyltransferase 5)
- ZWILCH (zwilch kinetochore protein)
- RPP30 (ribonuclease P/MRP subunit p30)
- KIFAP3 (kinesin associated protein 3)
- MBP (myelin basic protein)
- NHERF1 (NHERF family PDZ scaffold protein 1)
- RABEPK (Rab9 effector protein with kelch motifs)
- CCDC97 (coiled-coil domain containing 97)
- ERBB2 (erb-b2 receptor tyrosine kinase 2)
- INPPL1 (inositol polyphosphate phosphatase like 1)
- AKR1B1 (aldo-keto reductase family 1 member B)
- ATP2C1 (ATPase secretory pathway Ca2+ transporting 1)
- PHF3 (PHD finger protein 3)
- UBE2L6 (ubiquitin conjugating enzyme E2 L6)
- SAMHD1 (SAM and HD domain containing deoxynucleoside triphosphate triphosphohydrolase 1)
- SEC24D (SEC24 homolog D, COPII component)
- WBP2 (WW domain binding protein 2)
- MX1 (MX dynamin like GTPase 1)
- CSRP2 (cysteine and glycine rich protein 2)
- FABP3 (fatty acid binding protein 3)
- DTX3L (deltex E3 ubiquitin ligase 3L)
- GLS (glutaminase)
- LOXL2 (lysyl oxidase like 2)
- COG2 (component of oligomeric golgi complex 2)
- RAB11FIP1 (RAB11 family interacting protein 1)
- CAVIN2 (caveolae associated protein 2)
- FSTL1 (follistatin like 1)
- IFIT1 (interferon induced protein with tetratricopeptide repeats 1)
- C1orf198 (chromosome 1 open reading frame 198)
- ALPG (alkaline phosphatase, germ cell)
- RPAP1 (RNA polymerase II associated protein 1)
- DDA1 (DET1 and DDB1 associated 1)
- CYB5A (cytochrome b5 type A)
- L1CAM (L1 cell adhesion molecule)
- MED22 (mediator complex subunit 22)
- SHQ1 (SHQ1, H/ACA ribonucleoprotein assembly factor)
- STXBP2 (syntaxin binding protein 2)
- TRAM1 (translocation associated membrane protein 1)
- LACTB2 (lactamase beta 2)
- TOE1 (target of EGR1, exonuclease)
- NEDD1 (NEDD1 gamma-tubulin ring complex targeting factor)
- SLC20A2 (solute carrier family 20 member 2)
- TMEM123 (transmembrane protein 123)
- SHPK (sedoheptulokinase)
- ADAR (adenosine deaminase RNA specific)
- PLSCR1 (phospholipid scramblase 1)
- TADA1 (transcriptional adaptor 1)
- CIT (citron rho-interacting serine/threonine kinase)

Lower abundance (97):
- RSRC2 (arginine and serine rich coiled-coil 2)
- SRSF4 (serine and arginine rich splicing factor 4)
- POLR2E (RNA polymerase II, I and III subunit E)
- GLE1 (GLE1 RNA export mediator)
- SUN2 (Sad1 and UNC84 domain containing 2)
- EFHD1 (EF-hand domain family member D1)
- NUP50 (nucleoporin 50)
- EMID1 (EMI domain containing 1)
- TAF10 (TATA-box binding protein associated factor 10)
- UBR5 (ubiquitin protein ligase E3 component n-recognin 5)
- RMDN3 (regulator of microtubule dynamics 3)
- OSTC (oligosaccharyltransferase complex non-catalytic subunit)
- MCAT (malonyl-CoA-acyl carrier protein transacylase)
- RBM6 (RNA binding motif protein 6)
- NOC4L (nucleolar complex associated 4 homolog)
- TRMT10C (tRNA methyltransferase 10C, mitochondrial RNase P subunit)
- GAK (cyclin G associated kinase)
- CCDC81 (coiled-coil domain containing 81)
- SMU1 (SMU1 DNA replication regulator and spliceosomal factor)
- IRF2BP2 (interferon regulatory factor 2 binding protein 2)
- NSL1 (NSL1 component of MIS12 kinetochore complex)
- EXOC5 (exocyst complex component 5)
- STK32C (serine/threonine kinase 32C)
- PRPF38A (pre-mRNA processing factor 38A)
- EXOSC6 (exosome component 6)
- BLOC1S3 (biogenesis of lysosomal organelles complex 1 subunit 3)
- SATB1 (SATB homeobox 1)
- ERGIC2 (ERGIC and golgi 2)
- MRPS24 (mitochondrial ribosomal protein S24)
- DKC1 (dyskerin pseudouridine synthase 1)
- PNO1 (partner of NOB1 homolog)
- STX18 (syntaxin 18)
- INTS7 (integrator complex subunit 7)
- DFFA (DNA fragmentation factor subunit alpha)
- LEO1 (LEO1 component of Paf1/RNA polymerase II complex)
- CNST (consortin, connexin sorting protein)
- STRIP1 (striatin interacting protein 1)
- ARHGAP23 (Rho GTPase activating protein 23)
- MIX23 (mitochondrial matrix import factor 23)
- NAA25 (N-alpha-acetyltransferase 25, NatB auxiliary subunit)
- SF3B6 (splicing factor 3b subunit 6)
- STRN4 (striatin 4)
- RCC1 (regulator of chromosome condensation 1)
- DDX51 (DEAD-box helicase 51)
- LPGAT1 (lysophosphatidylglycerol acyltransferase 1)
- POM121C (POM121 transmembrane nucleoporin C)
- ERO1B (endoplasmic reticulum oxidoreductase 1 beta)
- KIF14 (kinesin family member 14)
- PISD (phosphatidylserine decarboxylase)
- ACAP2 (ArfGAP with coiled-coil, ankyrin repeat and PH domains 2)
- MLLT1 (MLLT1 super elongation complex subunit)
- AUH (AU RNA binding methylglutaconyl-CoA hydratase)
- VPS11 (VPS11 core subunit of CORVET and HOPS complexes)
- SLC30A9 (solute carrier family 30 member 9)
- FTSJ1 (FtsJ RNA 2'-O-methyltransferase 1)
- PEX6 (peroxisomal biogenesis factor 6)
- RRP7A (ribosomal RNA processing 7 homolog A)
- SUDS3 (SIN3A corepressor complex component SDS3)
- PEF1 (penta-EF-hand domain containing 1)
- NLRP1 (NLR family pyrin domain containing 1)
- XAB2 (XPA binding protein 2)
- DSN1 (DSN1 component of MIS12 kinetochore complex)
- FREM3 (FRAS1 related extracellular matrix 3)
- TGM3 (transglutaminase 3)
- NUP54 (nucleoporin 54)
- MIR513A1 (microRNA 513a-1)
- CIMIP2A (ciliary microtubule inner protein 2A)
- MGAT4B (alpha-1,3-mannosyl-glycoprotein 4-beta-N-acetylglucosaminyltransferase B)
- CHD5 (chromodomain helicase DNA binding protein 5)
- FER1L4 (fer-1 like family member 4 (pseudogene))
- STX10 (syntaxin 10)
- FAM162A (family with sequence similarity 162 member A)
- SNRNP27 (small nuclear ribonucleoprotein U4/U6.U5 subunit 27)
- AASTH16
- EFL1 (elongation factor like GTPase 1)
- SCRN3 (secernin 3)
- TSEN34 (tRNA splicing endonuclease subunit 34)
- MORF4L1 (mortality factor 4 like 1)
- FCF1 (FCF1 rRNA-processing protein)
- CPSF3 (cleavage and polyadenylation specific factor 3)
- VRK1 (VRK serine/threonine kinase 1)
- SACM1L (SAC1 like phosphatidylinositide phosphatase)
- MED15 (mediator complex subunit 15)
- NOL9 (nucleolar protein 9)
- AURKB (aurora kinase B)
- TP53I11 (tumor protein p53 inducible protein 11)
- APOOL (apolipoprotein O like)
- UBAP1 (ubiquitin associated protein 1)
- GMPPA (GDP-mannose pyrophosphorylase A)
- MAN1B1 (mannosidase alpha class 1B member 1)
- DNTTIP1 (deoxynucleotidyltransferase terminal interacting protein 1)
- FIP1L1 (factor interacting with PAPOLA and CPSF1)
- POLRMT (RNA polymerase mitochondrial)
- PSMB6 (proteasome 20S subunit beta 6)
- PEG10 (paternally expressed 10)
- TP53RK (TP53 regulating kinase)
- RBMXL1 (RBMX like 1)

Link: https://cellmodelpassports.sanger.ac.uk/passports/SIDM00821
